Organism: Mus musculus
Source: miEAA, GO Annotations indirect mature

microRNAs (190):
mmu-let-7a-5p, mmu-let-7b-5p, mmu-let-7c-5p, mmu-let-7d-5p, mmu-let-7e-5p, mmu-let-7f-5p, mmu-let-7g-5p, mmu-let-7i-5p, mmu-miR-101a-3p, mmu-miR-101b-3p, mmu-miR-103-3p, mmu-miR-105, mmu-miR-106a-5p, mmu-miR-107-3p, mmu-miR-10a-3p, mmu-miR-10a-5p, mmu-miR-10b-5p, mmu-miR-1187, mmu-miR-1192, mmu-miR-1195, mmu-miR-1198-5p, mmu-miR-1199-5p, mmu-miR-124-3p, mmu-miR-1264-3p, mmu-miR-126a-5p,
mmu-miR-128-3p, mmu-miR-129-1-3p, mmu-miR-129-2-3p, mmu-miR-129-5p, mmu-miR-130a-3p, mmu-miR-132-3p, mmu-miR-134-5p, mmu-miR-135a-5p, mmu-miR-136-5p, mmu-miR-137-3p, mmu-miR-139-5p, mmu-miR-143-3p, mmu-miR-144-3p, mmu-miR-145a-5p, mmu-miR-149-5p, mmu-miR-150-5p, mmu-miR-153-3p, mmu-miR-155-5p, mmu-miR-15a-5p, mmu-miR-15b-5p, mmu-miR-16-5p, mmu-miR-17-3p, mmu-miR-17-5p, mmu-miR-181a-5p, mmu-miR-184-3p,
mmu-miR-188-5p, mmu-miR-1897-5p, mmu-miR-1907, mmu-miR-190a-5p, mmu-miR-1930-5p, mmu-miR-193b-3p, mmu-miR-1943-5p, mmu-miR-1946a, mmu-miR-1958, mmu-miR-195a-5p, mmu-miR-1961, mmu-miR-1970, mmu-miR-1983, mmu-miR-199a-5p, mmu-miR-19a-3p, mmu-miR-19b-3p, mmu-miR-1b-5p, mmu-miR-200b-3p, mmu-miR-200c-3p, mmu-miR-202-3p, mmu-miR-204-5p, mmu-miR-20a-5p, mmu-miR-20b-5p, mmu-miR-210-3p, mmu-miR-2183,
mmu-miR-22-3p, mmu-miR-221-3p, mmu-miR-222-3p, mmu-miR-223-3p, mmu-miR-224-5p, mmu-miR-24-3p, mmu-miR-26a-5p, mmu-miR-27a-5p, mmu-miR-291a-3p, mmu-miR-294-3p, mmu-miR-295-3p, mmu-miR-296-3p, mmu-miR-297b-3p, mmu-miR-298-5p, mmu-miR-301b-3p, mmu-miR-302a-3p, mmu-miR-302b-3p, mmu-miR-302d-3p, mmu-miR-3064-5p, mmu-miR-3065-5p, mmu-miR-3074-5p, mmu-miR-3079-5p, mmu-miR-3082-5p, mmu-miR-3085-3p, mmu-miR-3087-3p,
mmu-miR-3089-5p, mmu-miR-3093-5p, mmu-miR-30e-5p, mmu-miR-31-5p, mmu-miR-3102-3p, mmu-miR-3105-3p, mmu-miR-3110-5p, mmu-miR-322-5p, mmu-miR-324-3p, mmu-miR-329-3p, mmu-miR-33-5p, mmu-miR-335-3p, mmu-miR-340-5p, mmu-miR-342-3p, mmu-miR-344d-3p, mmu-miR-344e-3p, mmu-miR-345-3p, mmu-miR-3473c, mmu-miR-34b-5p, mmu-miR-362-3p, mmu-miR-362-5p, mmu-miR-370-3p, mmu-miR-374b-5p, mmu-miR-377-3p, mmu-miR-380-3p,
mmu-miR-410-3p, mmu-miR-412-3p, mmu-miR-425-5p, mmu-miR-463-3p, mmu-miR-466a-3p, mmu-miR-466a-5p, mmu-miR-466b-3p, mmu-miR-466c-3p, mmu-miR-466d-3p, mmu-miR-466d-5p, mmu-miR-466e-3p, mmu-miR-466e-5p, mmu-miR-466f-3p, mmu-miR-466i-3p, mmu-miR-466i-5p, mmu-miR-466k, mmu-miR-466l-3p, mmu-miR-466l-5p, mmu-miR-466m-3p, mmu-miR-466n-3p, mmu-miR-466n-5p, mmu-miR-466o-3p, mmu-miR-466p-3p, mmu-miR-466p-5p, mmu-miR-467f,
mmu-miR-467g, mmu-miR-491-5p, mmu-miR-495-3p, mmu-miR-497a-5p, mmu-miR-5101, mmu-miR-511-3p, mmu-miR-5116, mmu-miR-5125, mmu-miR-5127, mmu-miR-5135, mmu-miR-541-5p, mmu-miR-546, mmu-miR-590-3p, mmu-miR-592-5p, mmu-miR-599, mmu-miR-665-3p, mmu-miR-666-3p, mmu-miR-669a-3-3p, mmu-miR-669a-3p, mmu-miR-669b-5p, mmu-miR-669f-3p, mmu-miR-669m-3p, mmu-miR-669n, mmu-miR-669o-3p, mmu-miR-684,
mmu-miR-703, mmu-miR-706, mmu-miR-709, mmu-miR-712-5p, mmu-miR-758-3p, mmu-miR-759, mmu-miR-760-5p, mmu-miR-7a-5p, mmu-miR-7b-5p, mmu-miR-804, mmu-miR-876-5p, mmu-miR-883a-5p, mmu-miR-9-5p, mmu-miR-98-5p, mmu-miR-99b-5p

microRNA set: visual learning (GO:0008542)
